# mitochondrial [2Fe-2S] assembly complex

Organism: Aspergillus nidulans FGSC A4
Source: Gene Ontology annotations
Aspect: cellular component
Evidence codes: IEA electronic annotation

A protein complex capable of forming 2Fe-2S clusters in mitochondria. In humans it consists of ISCU, NFS1, LYRM4, NDUFAB1 and FXN.

Genes annotated directly (1):
- acpA (acyl carrier protein): part of, IEA

Identifier: GO:0099128
Synonyms: mitochondrial ISCU complex
Parent terms: is a mitochondrial protein-containing complex; is a L-cysteine desulfurase complex; is a iron-sulfur cluster assembly complex
